Organism: Rattus norvegicus
Source: Alliance of Genome Resources disease annotations
Evidence codes: IEA electronic annotation; IEP expression pattern; IMP mutant phenotype

Associated genes (129):
- Kmt2c (lysine methyltransferase 2C): implicated via orthology, IEA based on Lpt (Dme), trr (Dme)
- Gstp1 (glutathione S-transferase pi 1): implicated via orthology, IEA based on GSTP1 (Hsa)
- Dnmt1 (DNA methyltransferase 1): marker, IEP PMID:23333085
- Lrp2 (LDL receptor related protein 2): implicated via orthology, IEA based on mgl (Dme)
- Ash2l (ASH2 like histone lysine methyltransferase complex subunit): implicated via orthology, IEA based on ash2 (Dme)
- Ifngr2 (interferon gamma receptor 2): implicated via orthology, IEA based on IFNGR2 (Hsa)
- Rbbp5 (RB binding protein 5, histone lysine methyltransferase complex subunit): implicated via orthology, IEA based on Rbbp5 (Dme)
- Adcy2 (adenylate cyclase 2): implicated via orthology, IEA based on adcy2a (Dre)
- Nkx2-6 (NK2 homeobox 6): implicated via orthology, IEA based on NKX2-6 (Hsa), tin (Dme)
- Adamts19 (ADAM metallopeptidase with thrombospondin type 1 motif, 19): implicated via orthology, IEA based on ADAMTS19 (Hsa)
- Smyd4 (SET and MYND domain containing 4): implicated via orthology, IEA based on smyd4 (Dre)
- Nono (non-POU domain containing, octamer-binding): implicated via orthology, IEA based on NONO (Hsa)
- Naa16 (N(alpha)-acetyltransferase 16, NatA auxiliary subunit): implicated via orthology, IEA based on NAT1 (Sce)
- Tab2 (TGF-beta activated kinase 1/MAP3K7 binding protein 2): implicated via orthology, IEA based on TAB2 (Hsa)
- Usp17l (ubiquitin specific peptidase 17 like): implicated via orthology, IEA based on scny (Dme)
- Myrf (myelin regulatory factor): implicated via orthology, IEA based on MYRF (Hsa)
- Chd8 (chromodomain helicase DNA binding protein 8): implicated via orthology, IEA based on kis (Dme)
- Chd9 (chromodomain helicase DNA binding protein 9): implicated via orthology, IEA based on kis (Dme)
- Psmd7 (proteasome 26S subunit, non-ATPase 7): implicated via orthology, IEA based on Rpn8 (Dme)
- Rere (arginine-glutamic acid dipeptide repeats): implicated via orthology, IEA based on RERE (Hsa)
- Cma1 (chymase 1): marker via orthology, IEA based on CMA1 (Hsa)
- Gata6 (GATA binding protein 6): implicated via orthology, IEA based on GATA6 (Hsa)
- Tbx20 (T-box transcription factor 20): implicated via orthology, IEA based on H15 (Dme), mid (Dme); IEA based on TBX20 (Hsa) | marker via orthology, IEA based on TBX20 (Hsa)
- Rpl14l1 (ribosomal protein L14 like 1): implicated via orthology, IEA based on RpL14 (Dme)
- Tbx2 (T-box transcription factor 2): implicated via orthology, IEA based on tbx2a (Dre), tbx2b (Dre); IEA based on TBX2 (Hsa)
- Kmt2a (lysine methyltransferase 2A): implicated via orthology, IEA based on trx (Dme)
- Itpr1 (inositol 1,4,5-trisphosphate receptor, type 1): implicated via orthology, IEA based on itpr1b (Dre)
- Kmt2b (lysine methyltransferase 2B): implicated via orthology, IEA based on trx (Dme)
- Rnf41 (ring finger protein 41): implicated via orthology, IEA based on RNF41 (Hsa)
- Ube2r2 (ubiquitin-conjugating enzyme E2R 2): implicated via orthology, IEA based on CDC34 (Sce)
- Plcb2 (phospholipase C, beta 2): implicated via orthology, IEA based on plcb2 (Dre)
- Dnmt3a (DNA methyltransferase 3 alpha): marker, IEP PMID:23333085
- Ube2r2l2 (ubiquitin-conjugating enzyme E2R 2 like 2): implicated via orthology, IEA based on CDC34 (Sce)
- Vegfa (vascular endothelial growth factor A): implicated via orthology, IEA based on VEGFA (Hsa)
- Gstm2 (glutathione S-transferase mu 2): implicated via orthology, IEA based on GSTM1 (Hsa)
- Rpl14 (ribosomal protein L14): implicated via orthology, IEA based on RpL14 (Dme)
- Ube2b (ubiquitin-conjugating enzyme E2B): implicated via orthology, IEA based on Ubc6 (Dme)
- Isl1 (ISL LIM homeobox 1): implicated via orthology, IEA based on ISL1 (Hsa)
- Rxra (retinoid X receptor alpha): implicated via orthology, IEA based on Rxra (Mmu)
- Lefty2 (Left-right determination factor 2): implicated via orthology, IEA based on LEFTY2 (Hsa)
- Gata4 (GATA binding protein 4): implicated via orthology, IEA based on GATA4 (Hsa) | marker, IEP PMID:23333085
- Kif1a (kinesin family member 1A): implicated via orthology, IEA based on Kif1a (Mmu)
- Wdr5b (WD repeat domain 5B): implicated via orthology, IEA based on wds (Dme)
- Gstt1 (glutathione S-transferase theta 1): implicated via orthology, IEA based on GSTT1 (Hsa)
- Usp36 (ubiquitin specific peptidase 36): implicated via orthology, IEA based on scny (Dme)
- Paxip1 (PAX interacting protein 1): implicated via orthology, IEA based on Ptip (Dme)
- Cited2 (Cbp/p300 interacting transactivator with ED-rich tail 2): implicated via orthology, IEA based on cited2 (Dre)
- Rps24l7 (ribosomal protein S24 like 7): implicated via orthology, IEA based on RpS24 (Dme)
- Ube2a (ubiquitin-conjugating enzyme E2A): implicated via orthology, IEA based on Ubc6 (Dme)
- Nppb (natriuretic peptide B): marker via orthology, IEA based on NPPB (Hsa)
- Egr4 (early growth response 4): implicated via orthology, IEA based on egr4 (Dre)
- Hcfc2 (host cell factor C2): implicated via orthology, IEA based on Hcf (Dme)
- Foxh1 (forkhead box H1): implicated via orthology, IEA based on FOXH1 (Hsa)
- Col6a2 (collagen type VI alpha 2 chain): implicated via orthology, IEA based on COL6A2 (Hsa)
- Nkx2-8 (NK2 homeobox 8): implicated via orthology, IEA based on tin (Dme)
- Rpl14l2 (ribosomal protein L14 like 2): implicated via orthology, IEA based on RpL14 (Dme)
- Nfatc1 (nuclear factor of activated T-cells 1): implicated via orthology, IEA based on NFATC1 (Hsa)
- Tmem260 (transmembrane protein 260): implicated via orthology, IEA based on TMEM260 (Hsa)
- Foxj1 (forkhead box J1): implicated via orthology, IEA based on Foxj1 (Mmu)
- Lmna (lamin A/C): implicated via orthology, IEA based on LMNA (Hsa)
- Gdf1 (growth differentiation factor 1): implicated via orthology, IEA based on GDF1 (Hsa)
- Fabp3 (fatty acid binding protein 3): implicated via orthology, IEA based on fabp3 (Dre)
- Mybpc1 (myosin binding protein C1): implicated via orthology, IEA based on MnM (Dme)
- Nkx2-3 (NK2 homeobox 3): implicated via orthology, IEA based on tin (Dme)
- Cripto (cripto, EGF-CFC family member): implicated via orthology, IEA based on CRIPTO (Hsa)
- Notch1 (notch receptor 1): implicated via orthology, IEA based on NOTCH1 (Hsa)
- Wdr5 (WD repeat domain 5): implicated via orthology, IEA based on wds (Dme)
- Mthfr (methylenetetrahydrofolate reductase): implicated via orthology, IEA based on MTHFR (Hsa)
- Rfc1 (replication factor C subunit 1): implicated via orthology, IEA based on RFC1 (Hsa)
- Son (SON DNA and RNA binding protein): implicated via orthology, IEA based on Son (Dme)
- Irx1 (iroquois homeobox 1): implicated via orthology, IEA based on IRX1 (Hsa)
- Hcfc1 (host cell factor C1): implicated via orthology, IEA based on Hcf (Dme)
- Trip11 (thyroid hormone receptor interactor 11): implicated via orthology, IEA based on trip11 (Dre)
- Naa15 (N(alpha)-acetyltransferase 15, NatA auxiliary subunit): implicated via orthology, IEA based on NAT1 (Sce)
- Hspg2 (heparan sulfate proteoglycan 2): implicated via orthology, IEA based on trol (Dme)
- Myocd (myocardin): implicated, IMP PMID:22996691
- Mkks (MKKS centrosomal shuttling protein): implicated via orthology, IEA based on MKKS (Hsa)
- Tbx1 (T-box transcription factor 1): implicated via orthology, IEA based on TBX1 (Hsa)
- Sap130 (Sin3A associated protein 130): implicated via orthology, IEA based on Sap130 (Mmu)
- Lefty1 (left right determination factor 1): implicated via orthology, IEA based on LEFTY2 (Hsa)
- Rps24 (ribosomal protein S24): implicated via orthology, IEA based on RpS24 (Dme)
- Nkx2-5 (NK2 homeobox 5): implicated via orthology, IEA based on NKX2-5 (Hsa), Nkx2-5 (Mmu), tin (Dme)
- Pdss2 (decaprenyl diphosphate synthase subunit 2): implicated via orthology, IEA based on Pdss2 (Dme)
- Bhmt2 (betaine-homocysteine S-methyltransferase 2): implicated via orthology, IEA based on BHMT2 (Hsa)
- Mybpc3 (myosin binding protein C3): implicated via orthology, IEA based on MnM (Dme)
- Add1 (adducin 1): implicated via orthology, IEA based on ADD1 (Hsa)
- Axin2 (axin 2): implicated via orthology, IEA based on axin2 (Dre)
- Chd7 (chromodomain helicase DNA binding protein 7): implicated via orthology, IEA based on kis (Dme)
- Rnf20 (ring finger protein 20): implicated via orthology, IEA based on Bre1 (Dme)
- Gnptab (N-acetylglucosamine-1-phosphate transferase subunits alpha and beta): implicated via orthology, IEA based on gnptab (Dre)
- Gpx3 (glutathione peroxidase 3): implicated via orthology, IEA based on GPX3 (Hsa)
- Rps24l3 (ribosomal protein S24 like 3): implicated via orthology, IEA based on RpS24 (Dme)
- Rps24-ps17 (ribosomal protein S24, pseudogene 17): implicated via orthology, IEA based on RpS24 (Dme)
- Sp4 (Sp4 transcription factor): implicated via orthology, IEA based on SP4 (Hsa)
- Prkd1 (protein kinase D1): implicated via orthology, IEA based on PRKD1 (Hsa)
- Dpy30 (dpy-30 histone methyltransferase complex regulatory subunit): implicated via orthology, IEA based on Dpy-30L1 (Dme)
- Usp17la2 (ubiquitin specific peptidase 17-like a2): implicated via orthology, IEA based on scny (Dme)
- Wt1 (WT1 transcription factor): implicated via orthology, IEA based on WT1 (Hsa)
- Dscam (DS cell adhesion molecule): implicated via orthology, IEA based on Dscam (Mmu)
- Wdr82 (WD repeat domain 82): implicated via orthology, IEA based on Wdr82 (Dme)
- Tll1 (tolloid-like 1): implicated via orthology, IEA based on TLL1 (Hsa)
- Usp17lh (ubiquitin specific peptidase 17 like H): implicated via orthology, IEA based on scny (Dme)
- Dnmt3b (DNA methyltransferase 3 beta): marker, IEP PMID:23333085
- LOC120101775 (60S ribosomal protein L13-like): implicated via orthology, IEA based on RpL13 (Dme)
- Gstm1 (glutathione S-transferase mu 1): implicated via orthology, IEA based on GSTM1 (Hsa)
- Mybph (myosin binding protein H): implicated via orthology, IEA based on MnM (Dme)
- Plxnd1 (plexin D1): implicated via orthology, IEA based on PLXND1 (Hsa)
- Usp42 (ubiquitin specific peptidase 42): implicated via orthology, IEA based on scny (Dme)
- Rad21 (RAD21 cohesin complex component): implicated via orthology, IEA based on rad21a (Dre)
- Chd6 (chromodomain helicase DNA binding protein 6): implicated via orthology, IEA based on kis (Dme)
- Mybpc2 (myosin binding protein C2): implicated via orthology, IEA based on MnM (Dme)
- Tkt (transketolase): implicated via orthology, IEA based on TKT (Hsa)
- Pbx3 (PBX homeobox 3): implicated via orthology, IEA based on PBX3 (Hsa)
- Gata5 (GATA binding protein 5): implicated via orthology, IEA based on GATA5 (Hsa)
- Men1 (menin 1): implicated via orthology, IEA based on Mnn1 (Dme)
- Nr2f2 (nuclear receptor subfamily 2, group F, member 2): implicated via orthology, IEA based on NR2F2 (Hsa)
- Smad2 (SMAD family member 2): implicated via orthology, IEA based on SMAD2 (Hsa)
- Rnf40 (ring finger protein 40): implicated via orthology, IEA based on Bre1 (Dme)
- Foxp1 (forkhead box P1): implicated via orthology, IEA based on FOXP1 (Hsa)
- Rbfox2 (RNA binding fox-1 homolog 2): implicated via orthology, IEA based on RBFOX2 (Hsa)
- Nphp4 (nephrocystin 4): implicated via orthology, IEA based on NPHP4 (Hsa)
- Rpl13 (ribosomal protein L13): implicated via orthology, IEA based on RpL13 (Dme)
- Mybphl (myosin binding protein H-like): implicated via orthology, IEA based on MnM (Dme)
- Ece1 (endothelin converting enzyme 1): implicated via orthology, IEA based on ECE1 (Hsa)
- Myh7 (myosin heavy chain 7): implicated via orthology, IEA based on MYH7 (Hsa)
- LOC100361259 (60S ribosomal protein L13-like): implicated via orthology, IEA based on RpL13 (Dme)
- Jag1 (jagged canonical Notch ligand 1): implicated via orthology, IEA based on JAG1 (Hsa)
- Abl1 (ABL proto-oncogene 1, non-receptor tyrosine kinase): implicated via orthology, IEA based on ABL1 (Hsa)
- Cdc34 (cell division cycle 34, ubiquitin conjugating enzyme): implicated via orthology, IEA based on CDC34 (Sce)

Further genes annotated to more specific terms (290):
Glyr1, Ptpn6, Dtna, Sh3pxd2b, Kcne1, Smad3, Chrd, Myh15, Myh6, Actb, Tfap2b, Mus81, Cc2d1a, Rfx3, Cfap52, Mir320a, Shoc2, Dnaaf3, Cfap45, Crkl, Psme4, Ndst1, Ormdl3, Ccdc39, Mbl2,
Akap9, Actg1-ps4, Serpine1, Pdlim3, Myh11, Ift74, Ywhae, Prdm6, Kcnj2, Ctnna3, Kat6a, Snta1, Mrs2, Dync2h1, Ccn1, Fbn1, Mmp9, Cox5a, Dsp, Tafazzin, Ryr2, Dnai2, Nodal, Prdm16, Ldb3,
Map2k2, Scn5a, Igf2, Txnrd2, Dsc1, Bmp2, Myh7b, Mdfic, Pkd1l1, Bmpr1a, Tbc1d32, Drc1, Mmp21, Trappc10, Phka2, Snap29, Nras, Acvr2a, Nr1d2, Ptgis, Cacna1d, Igf1, Mmp2, Acvr2b, Txnl4b,
Chchd6, Colec10, Phc1, Cacna1c, Evc, Tmem67, F11, Myh13, B3gat3, Actbl2, Mks1, Kif7, Tgfb2, Tgfb3, Des, Kcnq5, Kat6b, Amotl1, Prickle1, Kcnh6, Arhgap6, Qsox1, Enpp1, Slc25a1, Acta2,
Shh, Mthfd1, Ufd1, Anks6, Ace, Cdk13, Dnah5, Igfals, Sos2, Bicc1, Dand5, Slc25a24, Pld2, Cacna1s, Med12, Chd4, Bmp4, Creld1, Prodh1, Wdpcp, Rasa2, Alg10, Mtrr, Prkag2, Mrpl40,
Cplane2, Osbpl1a, Fgf8, Dicer1, Map2k1, Chchd3, Fgd4, Tgfbr2, Tgfbr1, Arvcf, Actc1, Dsc2, Hand1, Washc5, Actg1l1, Ptpn11, Hras, Notch2, Aldh1a2, Ehmt1, Gon4l, Megf8, Fgd2, Vps35l, Mmp12,
Pkp2, Il6, Ccdc22, Map3k7, Ntf3, Cep290, Fgd1, Robo4, Calm2, Nrp1, Hoxa3, Actn2, Dvl1, Rras2, Ski, Trmt2a, Raf1, Bmp6, Dpysl5, Plg, Tango2, Myh3, Kcnq2, Timp2, Hey2,
Cc2d2a, Flna, Meis2, Mib1, Actg1, Ppp1cb, Slit2, Ehmt2, Arhgap36, Kcnh7, Gja5, Kcnq1, Vdr, Rit1, Fgd3, Gja1, Hira, Ednra, Lztr1, Cirop, Mns1, Calm3, Cfap53, Agt, Dema1,
Cbl, Fbn2, Hrasl1, Bmp5, Dsg2, Recql4, Kcne2, LOC120103024, Kras, Txnl4a, Sall4, Rpsa-ps4, Mrpl15, Calm1, Plat, Myh4, Nf1, Cfc1, Fkbp1a, Odad2, LOC100361008, Flt4, Bcor, Scn4b, Ift88,
Gpc3, Actg2, Ciroz, Rbm10, Pigl, Cdh2, Ephb4, Matn3, Ap1b1, Med15, Cacna1f, Foxn1, Ormdl2, Pcsk5, Mest, Tbx5, Hyls1, Mapk1, Braf, Prkag3, Prkag1, Jup, Pld1, Slc19a1, Srcap,
Igfbp3, Med13l, Kcnq3, Tmem43, Sox17, Slc39a8, Mmp14, Acta1, mt-Atp6, Zfpm2, Zfp366, Cav3, Kcnj5, Dgcr8, Dnah11, Sos1, Apaf1, Pi4ka, Dnai1, Invs, Mras, Dsc3, Popdc1, Rpsa, Fn1,
Bmp10, Tcf21, Ess2, Bmp7, Pdgfra, Ank2, Kcnh2, Spred2, Zic3, Bmpr2, Ift172, Ppp1r13l, Daw1, Odad3, Il6r

Disease: congenital heart disease
A physical disorder that is characterized by problems with the heart's structure that are present at birth.
Identifier: DOID:1682
Synonyms: congenital anomaly of cardiovascular system; congenital anomaly of heart; CONGENITAL HEART ANOMALIES; congenital heart defect; congenital heart defects; Heart Abnormalities
Parent terms: is a physical disorder; is a heart disease; is a Cardiovascular Abnormalities; is a Developmental Disease
Child terms with annotated genes: arrhythmogenic right ventricular cardiomyopathy (24); Barth syndrome (4); visceral heterotaxy (45); hydrolethalus syndrome (2); coarctation of the aorta (3); cardiofaciocutaneous syndrome (4); Simpson-Golabi-Behmel syndrome type 1 (1); Ohdo syndrome (2); Holt-Oram syndrome (2); 3MC syndrome 3 (1); dextro-looped transposition of the great arteries (8); impaired intellectual development and distinctive facial features with or without cardiac defects (1); craniofaciocardiohepatic syndrome (1); Li-Takada-Miyake syndrome (1); tricuspid atresia (1); aortic valve disease 1 (3); Larsen-like syndrome B3GAT3 type (1); Kleefstra syndrome (3); aortic valve disease 3 (1); McKusick-Kaufman syndrome (1); congenital heart defects, hamartomas of tongue, and polysyndactyly (1); cleft palate, cardiac defects, and intellectual disability (1); pancreatic hypoplasia-diabetes-congenital heart disease syndrome (1); X-linked cardiac valvular dysplasia (1); TARP syndrome (1); Frank-Ter Haar syndrome (1); Aarskog syndrome (4); CHIME syndrome (1); congenital heart defects, dysmorphic facial features, and intellectual developmental disorder (1); patent ductus arteriosus (16); Ebstein anomaly (1); Noonan syndrome with multiple lentigines (4); Marfan syndrome (25); VACTERL association (10); heart septal defect (62); long QT syndrome (27); Noonan syndrome (29); Turner syndrome (3); Wolff-Parkinson-White syndrome (6); scimitar syndrome (2); Isolated Noncompaction of the Ventricular Myocardium (15); 22q11 Deletion Syndrome (34); Congenital Heart Defects, X-Linked (1); Cardiac Valvular Dysplasia (3); Congenital Heart Defects, Multiple Types (2); Alagille syndrome (2); dextrocardia (16); hypoplastic left heart syndrome (9)
